Disease: X-linked intellectual disability, Porteous type
Species: Homo sapiens
Database: GenCC gene-disease validity submissions
Identifier: MONDO:0019766

Genes (1):
- PQBP1 (polyglutamine binding protein 1): supportive (x-linked, Orphanet)
